GO term: response to nutrient
Species: Arabidopsis thaliana
Database: Gene Ontology annotations
Description: Any process that results in a change in state or activity of a cell or an organism (in terms of movement, secretion, enzyme production, gene expression, etc.) as a result of a nutrient stimulus.
Identifier: GO:0007584
Synonyms: response to nutrients
Parent terms: is a response to nutrient levels; is a response to chemical
Child terms with annotated genes: detection of nutrient (1); cellular response to nutrient (1); response to vitamin (6)
Aspect: biological process
Evidence codes: IBA biological aspect of ancestor; IEP expression pattern; IMP mutant phenotype

Genes annotated directly (6):
- CIPK23 (CBL-interacting protein kinase 23): acts upstream of or within, IMP PMID:17922773
- 5PTASE13 (Endonuclease/exonuclease/phosphatase family protein): acts upstream of or within, IMP PMID:18931139
- BCDH BETA1 (branched-chain alpha-keto acid decarboxylase E1 beta subunit): involved in, IBA
- AT1G62420 (DUF506 family protein (DUF506)): involved in, IEP PMID:35312071
- AGL44 (AGAMOUS-like 44): acts upstream of or within, IMP PMID:10938795
- DIN4 (Transketolase family protein): involved in, IBA

Further genes annotated to more specific terms (8):
- AT1G66180 (Eukaryotic aspartyl protease family protein)
- ATL15 (RING/U-box superfamily protein)
- DIN9 (Mannose-6-phosphate isomerase, type I)
- GRH1 (GRR1-like protein 1)
- KIN10 (SNF1 kinase homolog 10)
- MEE31 (Mannose-6-phosphate isomerase, type I)
- PR1 (pathogenesis-related protein 1)
- THIC (thiaminC)
